Gene list: KIN001-021
Species: Homo sapiens
Database: Enrichr library HMS LINCS KinomeScan
Set type: protein targets of a drug or compound
Resource: http://lincs.hms.harvard.edu/kinomescan/

Genes (9):
LIMK2, PAK3, CDC42BPG, LTK, NEK6, NEK7, SRMS, EGFR, EPHA3
